Organism: Homo sapiens
Source: miEAA, NPInter precursor

microRNAs (5):
- hsa-mir-107
- hsa-mir-196a-2
- hsa-mir-6766
- hsa-mir-6807
- hsa-mir-98

microRNA set: RBM25
